# MS117

Organism: Homo sapiens
Source: Probes & Drugs

Targets (5):
- PRMT1 (protein arginine methyltransferase 1): biochemical pActivity 7.0; cellular pActivity 5.25
- CARM1 (coactivator associated arginine methyltransferase 1): biochemical pActivity 6.32
- PRMT3 (protein arginine methyltransferase 3): biochemical pActivity 5.52
- PRMT6 (protein arginine methyltransferase 6): inhibitor; covalent; biochemical pActivity 7.77; cellular pActivity 5.89
- PRMT8 (protein arginine methyltransferase 8): biochemical pActivity 6.96
